Organism: Danio rerio
Source: ZFIN single-gene phenotypes, by affected structure or process
Aspect: biological process

Genes whose perturbation gives this phenotype (3):
- cldn15a (claudin 15a): (disrupted) AB + MO1-cldn15a ZDB-PUB-070726-15
- hnf1ba (HNF1 homeobox Ba): (disrupted) hnf1ba<hi2169Tg/hi2169Tg> ZDB-PUB-070726-15; (disrupted) hnf1ba<hi2169Tg/hi2169Tg>; gz4Tg ZDB-PUB-070726-15
- prkci (protein kinase C, iota): (disrupted) prkci<m567/m567>; s854Tg ZDB-PUB-070726-15

Further genes annotated to more specific terms (39):
adgrg6, atp1a1a.1, ccdc85b, ccdc88c, cdh2, cep290, cog4, col15a1b, efhc2, ext2, eya1, fgf22, fgf8a, grhl2b, hspb7, htt, kank3, lin7c, mafba, map1b, mib1, nedd1, nin, pals1a, pard6gb,
pnpo, psmb1, psmc3, ptena, ptk7a, rbm24a, s1pr2, scrib, sox10, sparc, sphk2, stx16, tdgf1, vangl2

Phenotype: tube formation
Creation of the central hole of a tube in an anatomical structure through which gases and/or liquids flow.
Identifier: GO:0035148
Synonyms: tube lumen formation
Parent terms: is a anatomical structure formation involved in morphogenesis; part of tube morphogenesis
Child terms with annotated genes: tube closure (11); semicircular canal formation (10); epithelial tube formation (29)
